nephrotic syndrome type 13
Danio rerio, Alliance of Genome Resources disease annotations

A familial nephrotic syndrome characterized by early onset of steroid-resistant nephrotic syndrome and focal segmental glomerulosclerosis that has material basis in homozygous mutation in the NUP205 gene on chromosome 7q33.

Identifier: DOID:0080381
Synonyms: NPHS13; NUP205-RELATED CONDITION
Parent terms: is a autosomal recessive disease; is a familial nephrotic syndrome
Evidence codes: IEA electronic annotation

Associated genes (1):
- nup205 (nucleoporin 205): implicated via orthology, IEA based on NUP205 (Hsa)
